Organism: Mus musculus
Source: TFLink, small- and large-scale evidence

Targets (278):
Abcb6, Abhd17b, Acot7, Adpgk, Aff1, Akap10, Alg2, Ank2, Ankrd17, Anp32a, Appl2, Arhgef11, Arhgef17, Arhgef2, Arl1, Arl5b, Arrb2, Asxl2, Atad1, Atg4a, Atoh8, Axin2, B2m, Bbox1, Bcas1,
C2cd3, C3, Cacna2d1, Cacng2, Cadps, Camk2b, Capn10, Caprin1, Ccdc12, Ccdc13, Ccdc141, Ccdc160, Cdr2l, Chd3, Ckap5, Clasp1, Clock, Coa5, Coq10b, Coro1c, Cr2, Crip2, Ctsa, Cttn, Cuedc2,
Cyp17a1, Dab2, Ddx25, Defb42, Dgkd, Dgki, Dglucy, Dhrs11, Dhx38, Disp2, Dnaja3, Dnajb6, Dnm1l, Dock10, Dok7, Dph3, Dusp23, Eif5a, Endod1, Enpp3, Epb41l2, Erbb4, Esr1, Ets1, Exosc3,
Fam110b, Fam114a1, Fan1, Fancl, Fbxo38, Fbxo5, Fgd4, Fgf1, Fkbp15, Fktn, Gas7, Gdf9, Gdpd1, Gin1, Gm20715, Gm28557, Gm42906, Gnao1, Gpx1, Gss, H3c2, H4c1, Haus4, Hltf, Hmbs,
Hmga2, Hmox1, Hspa1b, Igdcc4, Ikbkg, Ino80c, Inppl1, Irag2, Irgm1, Isca1, Jarid2, Kcnip3, Kdm4c, Kdr, Kirrel3, Kit, Klhl15, Kti12, Lbx1, Lcmt1, Leprot, Llph, Lrig1, Lrrc18, Lrrc61,
Ltbp1, M6pr, Manbal, Map1a, Map3k10, Mcm2, Mdc1, Mdfic, Med25, Mia2, Mief1, Mkks, Mogat1, Mrpl52, Msl3l2, Mtif2, Mtmr2, Mtss2, Mutyh, Mx2, Mynn, Mzt2, Nat2, Ndor1, Ndufaf3,
Ndufs4, Net1, Nfe2l1, Nme6, Nol4l, Nom1, Npc1, Nrbp1, Nsrp1, Nuak2, Nufip2, Nwd1, Nynrin, Oscp1, Pafah1b2, Palmd, Papolg, Pcdh7, Pcdhgc3, Pcolce, Pde4b, Pde4d, Pde4dip, Phip, Pi4k2a,
Pigb, Pik3r1, Pipox, Pkia, Pla2g15, Plac1, Plcl1, Plekha8, Pml, Pmm2, Pnpt1, Pou2f1, Ppp1r15a, Pramel12, Prdm4, Ptp4a3, Pus3, Pyroxd1, Rab11a, Rapgef4, Rfc1, Rgs3, Rlbp1, Rnd3, Rpl41,
Rsad2, Rsl24d1, Scmh1, Sdf2, Sec61b, Sepsecs, Serpina3n, Serpine2, Sez6l, Sfpq, Sh2b1, Shoc2, Slc22a5, Slc2a4, Slc6a9, Slx4ip, Smim11, Sncaip, Sparc, St3gal2, Supt6, Syngr1, Tbc1d10b, Tbc1d20, Tbc1d8b,
Tcea2, Tceal8, Tcf12, Tcf4, Tedc2, Tefm, Tet1, Tex30, Thtpa, Tle4, Tmcc1, Tmcc2, Tmed1, Tmem147, Tmem176a, Tmem185b, Tmem64, Tmod2, Tnpo1, Tnpo3, Toe1, Trak1, Trex1, Trmt1, Trps1,
Tspoap1, Txnip, Txnl4b, U2af1, Ubr5, Unc50, Ung, Use1, Usp20, Vapa, Vldlr, Vrk3, Wnt5a, Wwc1, Xbp1, Xrcc5, Zfp101, Zfp106, Zfp11, Zfp146, Zfp408, Zfp462, Zfp473, Zfp521, Zfp595,
Zfp708, Zfp715, Zfp874b

Transcription factor: Jmjd1c (jumonji domain containing 1C)
